tm2
Homo sapiens, Harmonizome dataset GeneRIF Biological Term Annotations

Set type: biological term
Association: gene-biological term associations from literature-supported statements describing functions of genes
Measurement: association by literature curation

Genes (14):
TMOD2, PTH, P2RX7, CNR1, GABRR1, GLRA1, MC3R, TMOD1, ABCB1, CD9, MC4R, RXFP3, RXFP4, TMOD3
